Kinase: MAP3K21 (mitogen-activated protein kinase kinase kinase 21)
Species: Homo sapiens
Database: KEA3, STRING library
Content: functional partners from STRING

Associated proteins (899):
A1BG-AS1 ABCD3 ABI1 ABI2 ABI3 ACTL6A ACVR1B ADCK1 AGBL4 AGRN AKT2 ALG1 ALG11 ALG1L1P ALG1L2 ALG2 AMER1 AMH ANK1 ANK2 ANK3 ANKAR ANKDD1A ANKDD1B ANKEF1
ANKHD1 ANKLE1 ANKRA2 ANKRD1 ANKRD17 ANKRD44 ANKRD45 ANKRD53 ANKRD60 ANKRD61 ANKRD65 APC APC2 ARF1 ARF3 ARF4 ARF5 ARF6 ARHGAP12 ARHGAP20 ARHGAP27 ARL1 ARL10 ARL11 ARL13B
ARL14 ARL15 ARL16 ARL17A ARL17B ARL3 ARL4A ARL4C ARL4D ARL5A ARL5B ARL5C ARL6 ARL8A ARL8B ARL9 ASB1 ASB3 ASB7 ATAD2B ATXN2 ATXN2L AXIN1 AXIN2 AZI2
BDNF BIRC2 BIRC3 BIRC5 BIRC6 BIRC7 BIRC8 BMP10 BMP15 BMP2 BMP3 BMP4 BMP5 BMP6 BMP7 BMP8A BMP8B BOLA2 BOLA2B BPTF BRCA2 BRD2 BRD3 BRD4 BRDT
BTNL8 BUB1B-PAK6 C6orf58 CAMK2A CARD11 CASK CASKIN2 CBL CBLB CBLC CD4 CD40 CD44 CDC25B CDC27 CDC34 CDC42 CDC42EP2 CDC7 CDK16 CDKN2B CDKN3 CERS1 CFL1 CFL2
CHEK2 CHKA CHKB CHUK CLIP4 CLK3 CNKSR1 CPLANE2 CRK CRKL CSMD3 CSNK1G3 CSNK2B CTNNB1 CUL3 CYCS CYLD CYTIP DCLK1 DCLRE1C DERL1 DERL2 DERL3 DIRAS1 DIRAS2
DIRAS3 DLG5 DMC1 DMWD DNAJC27 DNAJC6 DOK1 DOK2 DOK3 DOK4 DOK5 DOK6 DOK7 DROSHA DSTN DUSP10 DUSP14 DUSP15 DUSP16 DUSP19 DUSP8 DUXA DVL1 DVL2 DVL3
E2F8 EARS2 ECHDC1 EDA EDNRB EFNA1 EFNA2 EFNA3 EFNA4 EFNA5 EFNB1 EFNB2 EFNB3 EGFLAM EHBP1 EHBP1L1 EIF4EBP2 EIF4G1 EIF4G2 EIF4G3 EPCAM EPHA3 EPRS1 EPS15L1 ERAS
ERLEC1 ETNK1 ETNK2 ETV6 EXOSC9 EYS FAM174C FAM89B FBXW7 FGFR3 FGFRL1 FKBP10 FKBP11 FKBP14 FKBP15 FKBP1A FKBP1B FKBP1C FKBP2 FKBP3 FKBP4 FKBP5 FKBP6 FKBP7 FKBP8
FKBP9 FLII FLT1 FLT4 FMN1 FMNL1 FN1 FOXA1 FOXA2 FOXA3 FRAT1 FRAT2 FRMD8 FRMPD2 FRS2 FRS3 FZD10 FZD3 FZD5 FZD8 FZD9 GAK GALNT12 GARNL3 GDF1
GDF10 GDF11 GDF15 GDF2 GDF3 GDF5 GDF6 GDF7 GDF9 GEM GJB7 GNAS GNB3 GNG7 GOPC GORAB GPC6 GPN2 GRAP GRAP2 GRAPL GRB2 GREM1 GRID2IP GRIK1
GRIK2 GRIK3 GRIP1 GRIP2 GSK3A GSK3B GTF2E2 GTF2H5 GUCY2F GYS1 GYS2 H3-7 HACE1 HAVCR2 HDAC4 HELZ2 HGS HIC1 HIF1AN HRAS HSP90AA1 HSP90AB1 HSP90B1 HSPA1A HSPA5
HSPA9 HSPBP1 HSPG2 HUNK IGBP1 IGDCC3 IGF1 IGF2 IGHV3-11 IGHV3-15 IGHV3-43D IGHV4-38-2 IGLL5 IKBKB IL16 ILKAP INF2 INHA INHBA INHBB INHBC INHBE INPP5B INPP5D INPP5E
INPP5J INPP5K INPPL1 INS INS-IGF2 IPMK IRS1 IRS2 IRS4 ITSN1 ITSN2 JUN JUP KCNK7 KDM6A KDM6B KDR KIAA1614 KIDINS220 KIF13B KIF16B KIF17 KIF18A KIF18B KIF19
KIF1C KIF24 KIF27 KIF2A KIF2C KIF7 KRAS KREMEN2 KRT71 LEFTY1 LEFTY2 LLGL1 LLGL2 LNX1 LNX2 LONRF2 LRFN1 LRGUK LRIG1 LRIG2 LRIG3 LRIT1 LRIT3 LRRK2 LSP1
LTBP3 MAGI1 MAGI3 MAP2K1 MAP2K2 MAP2K3 MAP2K4 MAP2K5 MAP2K6 MAP2K7 MAP3K10 MAP3K11 MAP3K12 MAP3K13 MAP3K15 MAP3K4 MAP3K5 MAP3K6 MAP3K7 MAP3K7CL MAP4K4 MAP7 MAPK1 MAPK10 MAPK11
MAPK12 MAPK13 MAPK14 MAPK15 MAPK3 MAPK4 MAPK6 MAPK7 MAPK8 MAPK9 MAPKAPK2 MAPKAPK3 MARK3 MELK MIB1 MIB2 MIER3 MINK1 MKX MLF1 MLH1 MLH3 MLX MOSPD1 MOSPD3
MPDZ MRAS MRPL16 MSH2 MSH6 MSTN MT-CO1 MTOR MUTYH MYCBP2 MYD88 MYH11 MYL4 MYLK2 MYO1B MYSM1 NADK NAIP NCBP1 NEIL3 NEMP1 NEURL1 NEURL1B NF1 NFKBIE
NGF NHERF1 NHERF2 NHERF4 NIM1K NKPD1 NKRF NME8 NODAL NR2C1 NR2C2 NR3C1 NRAS NRBP2 NSF NTF3 NTF4 NTRK2 NTRK3 NUMB NUMBL OCRL OR5A1 OS9 OSTF1
PAG1 PAIP1 PAK1 PAK2 PAK3 PAK4 PAK5 PARD3 PARD3B PARD6A PARD6B PARD6G PASK PATJ PCNX2 PDIK1L PDP1 PDP2 PDPK1 PDZD11 PDZD2 PDZD7 PDZK1 PEX11A PEX14
PHLPP2 PI4KA PI4KB PIDD1 PIGA PIK3C2A PIK3C2B PIK3C2G PIK3C3 PIK3CA PIK3CB PIK3CD PIK3R4 PIM1 PIM2 PIM3 PIN4 PKLR PKM PKN2 PKP2 PLA2G2A PLCB1 PLCB2 PLCB3
PLCB4 PLCD1 PLCD3 PLCD4 PLCE1 PLCG1 PLCG2 PLCH1 PLCH2 PLCL1 PLCL2 PLCZ1 PLEKHA7 PMS1 PMS2 POLD1 POMK PP2D1 PPARG PPEF1 PPEF2 PPM1A PPM1B PPM1D PPM1E
PPM1F PPM1G PPM1K PPM1L PPM1N PPP1CA PPP1CB PPP1CC PPP2CA PPP2CB PPP2R2B PPP2R3A PPP2R3B PPP2R3C PPP2R5A PPP2R5B PPP2R5C PPP2R5D PPP2R5E PPP3CA PPP3CB PPP3CC PPP4C PPP5C PPP5D1P
PPP6C PPTC7 PRKAA1 PRKAA2 PRKAR1A PRKCH PRKDC PRKN PRSS12 PSMA3 PTEN PTPN1 PTPN11 PTPN12 PTPN13 PTPN14 PTPN18 PTPN2 PTPN20 PTPN21 PTPN22 PTPN23 PTPN3 PTPN4 PTPN5
PTPN6 PTPN7 PTPN9 PTPRA PTPRB PTPRC PTPRD PTPRE PTPRF PTPRG PTPRH PTPRJ PTPRK PTPRM PTPRN PTPRN2 PTPRO PTPRQ PTPRR PTPRS PTPRT PTPRU PTPRZ1 RAB11A RAB11B
RAB12 RAB13 RAB14 RAB25 RAB2A RAB2B RAB39A RAB39B RAB42 RAB4A RAB4B RABGEF1 RABL2A RABL2B RAC1 RAC2 RAC3 RAD51 RAD51B RAD51C RAD51D RALA RALB RALGPS1 RALGPS2
RAP1A RAP1B RAP2A RAP2B RAP2C RASD1 RASD2 RASL10A RASL10B RASL11A RASL11B RASL12 RBPMS REM1 REM2 RERG RERGL RESP18 RFXANK RGS1 RGS10 RGS11 RGS12 RGS13 RGS14
RGS16 RGS17 RGS18 RGS19 RGS2 RGS20 RGS21 RGS3 RGS4 RGS5 RGS6 RGS7 RGS8 RGS9 RHBDL3 RHEB RHEBL1 RHOA RHOB RHOBTB1 RHOBTB2 RHOBTB3 RHOC RHOD RHOF
RHOG RHOH RHOJ RHOQ RHOT1 RHOT2 RHOU RHOV RIT1 RIT2 RNASEL RND1 RND2 RND3 RPGR RPL10 RPL10L RPL30 RPS27A RPS6KC1 RRAD RRAS RRAS2 RSPO1 RSPO2
RSPO3 RSPO4 SAMD5 SAMSN1 SASH1 SASH3 SCARF1 SCRIB SDK2 SEC23A SEC23B SFN SGK3 SH2D1A SH2D1B SH3D19 SH3PXD2A SHANK1 SHANK2 SHC1 SHC2 SHC3 SHC4 SHISA9 SHROOM2
SIDT1 SIL1 SKP1 SLC11A1 SLC11A2 SLC26A3 SLC33A1 SLC33A2 SLC9C2 SLX1A SMAD2 SMAD4 SMAD7 SMG1 SNW1 SOX9 SPNS1 SPNS2 SPNS3 SPTBN1 SRSF12 STK11 STK32B STK40 STOML1
STUB1 STXBP1 STXBP2 STXBP4 STXBP5 STXBP5L STXBP6 SUCLG2 SYNJ1 SYNJ2 SYNJ2BP TAB1 TAF7 TAF7L TAMALIN TBCE TBKBP1 TBL2 TCF7L1 TCF7L2 TESK2 TGFB1 TGFB2 TGFB3 TICAM2
TIGD3 TLE3 TLR2 TLR4 TMEM115 TMEM255A TNIK TNIP3 TNK2 TNKS TNKS2 TOX3 TP53 TP53RK TRAF4 TRAF6 TRAF7 TRAP1 TRIB1 TRIB2 TRIB3 TRIM23 TRPA1 TRRAP TSC22D3
TSPEAR TSSK1B TSSK2 TSSK3 TSSK4 TSSK6 TTC3 TTN TUBGCP2 TXK UAP1 UAP1L1 UBE2A UBE2B UBE2C UBE2D1 UBE2D2 UBE2D3 UBE2D4 UBE2E1 UBE2E2 UBE2E3 UBE2G1 UBE2I UBE2J1
UBE2K UBE2L3 UBE2L6 UBE2N UBE2O UBE2R2 UBE2S UBE2T UBE2U UBE2W UBE2Z UBE3C UCK1 UCK2 UCKL1 UGP2 USB1 USH1C USP32 VAPA VAPB VAV1 VAV2 VAV3 VPREB1
VPS35 VRK1 VRK2 WAS WASL WDR38 WDR64 WHRN XIAP XRCC3 YWHAB YWHAE YWHAG YWHAH YWHAQ YWHAZ ZBTB21 ZFYVE1 ZFYVE19 ZIM3 ZNF264 ZNF622 ZNRD2 ZNRF3
